# positive regulation of myeloid dendritic cell activation (GO:0030887)

Organism: Homo sapiens
Source: miEAA, GO Annotations indirect mature

microRNAs (13):
hsa-miR-4477a, hsa-miR-142-3p, hsa-miR-3658, hsa-miR-3941, hsa-miR-6755-3p, hsa-miR-6818-3p, hsa-miR-329-3p, hsa-miR-8485, hsa-miR-4643, hsa-miR-603, hsa-miR-4789-3p, hsa-miR-362-3p, hsa-miR-30a-5p
